# angiotensin receptor activity (GO:0001595)

Organism: Homo sapiens
Source: miEAA, GO Annotations indirect mature

microRNAs (1):
hsa-miR-7-5p
